Lesions of stomach and duodenum
Homo sapiens, Enrichr library PheWeb 2019

Set type: genes mapped to variants associated with a trait
Resource: http://pheweb.sph.umich.edu/

Genes (15):
- NKTR (natural killer cell triggering receptor)
- COG2 (component of oligomeric golgi complex 2)
- SAYSD1 (SAYSVFN motif domain containing 1)
- ZNF254 (zinc finger protein 254)
- GPM6A (glycoprotein M6A)
- LRP1B (LDL receptor related protein 1B)
- LEMD1 (LEM domain containing 1)
- CBLN4 (cerebellin 4 precursor)
- CDK18 (cyclin dependent kinase 18)
- MDFIC (MyoD family inhibitor domain containing)
- CDR1 (cerebellar degeneration related 1)
- PPP2R3B (protein phosphatase 2 regulatory subunit B''beta)
- PACRG (parkin coregulated)
- SLC30A10 (solute carrier family 30 member 10)
- CLNK (cytokine dependent hematopoietic cell linker)
